# trans-Golgi network membrane

Organism: Gallus gallus
Source: Gene Ontology annotations
Aspect: cellular component
Evidence codes: IBA biological aspect of ancestor; IEA electronic annotation; ISS sequence or structural similarity

The lipid bilayer surrounding any of the compartments that make up the trans-Golgi network.

Genes annotated directly (7):
- ATP7A (ATPase, Cu++ transporting, alpha polypeptide): is active in, IEA | located in, IEA
- CD2AP (CD2 associated protein): is active in, IEA
- MYO1B (myosin IB): colocalizes with, IEA
- RAB11A (RAB11A, member RAS oncogene family): located in, IEA; ISS
- SLC30A5 (solute carrier family 30 member 5): located in, ISS
- SLC30A6 (solute carrier family 30 member 6): located in, ISS; IEA
- TMEM173 (transmembrane protein 173): is active in, IEA

Genes annotated directly: located in, IEA (13):
- ATP2C2 (ATPase secretory pathway Ca2+ transporting 2)
- ATP7B (ATPase copper transporting beta)
- ATP9A (ATPase phospholipid transporting 9A (putative))
- IMPAD1 (inositol monophosphatase domain containing 1)
- KIAA0319L (KIAA0319 like)
- LGR5 (leucine rich repeat containing G protein-coupled receptor 5)
- MMP24 (matrix metallopeptidase 24)
- NDST1 (N-deacetylase and N-sulfotransferase 1)
- PLD4 (phospholipase D family member 4)
- RAB11FIP3 (RAB11 family interacting protein 3)
- RAB31 (RAB31, member RAS oncogene family)
- STX11 (syntaxin 11)
- TMEM165 (transmembrane protein 165)

Genes annotated directly: is active in, IBA | located in, IEA (9):
AFTPH, CABP7, SLC9A8, CLBA1, TMEM79, ASAP1, ARFIP1, CALN1, ARFIP2

Genes annotated directly: is active in, IBA (4):
- PICK1 (protein interacting with PRKCA 1)
- SCAMP3 (secretory carrier membrane protein 3)
- SCAMP4 (secretory carrier membrane protein 4)
- TEPSIN (TEPSIN adaptor related protein complex 4 accessory)

Further genes annotated to more specific terms (3):
PI4KB, CERK, ARF1

Identifier: GO:0032588
Synonyms: trans Golgi network membrane
Parent terms: is a organelle membrane; part of trans-Golgi network
Child terms with annotated genes: cytoplasmic side of trans-Golgi network membrane (3)
